Gene list: Renal Hypoplasia
Species: Homo sapiens
Database: Enrichr library GeDiPNet 2023
Set type: genes associated with a disease
Resource: http://gedipnet.bicnirrh.res.in/

Genes (84):
- ARID1B (AT-rich interaction domain 1B)
- ARL6 (ARF like GTPase 6)
- ARVCF (ARVCF delta catenin family member)
- ATRX (ATRX chromatin remodeler)
- B3GLCT (beta 3-glucosyltransferase)
- BAZ1B (bromodomain adjacent to zinc finger domain 1B)
- BCOR (BCL6 corepressor)
- CEP120 (centrosomal protein 120)
- CEP55 (centrosomal protein 55)
- CHD7 (chromodomain helicase DNA binding protein 7)
- CLIP2 (CAP-Gly domain containing linker protein 2)
- COMT (catechol-O-methyltransferase)
- DACT1 (dishevelled binding antagonist of beta catenin 1)
- DCHS1 (dachsous cadherin-related 1)
- DHCR7 (7-dehydrocholesterol reductase)
- DYNC2H1 (dynein cytoplasmic 2 heavy chain 1)
- DYNC2I1 (dynein 2 intermediate chain 1)
- DYNC2I2 (dynein 2 intermediate chain 2)
- ELN (elastin)
- FANCI (FA complementation group I)
- FAT4 (FAT atypical cadherin 4)
- FRAS1 (Fraser extracellular matrix complex subunit 1)
- FREM2 (FRAS1 related extracellular matrix 2)
- GEMIN4 (gem nuclear organelle associated protein 4)
- GLI3 (GLI family zinc finger 3)
- GP1BB (glycoprotein Ib platelet subunit beta)
- GRIP1 (glutamate receptor interacting protein 1)
- GTF2I (general transcription factor IIi)
- GTF2IRD1 (GTF2I repeat domain containing 1)
- HAAO (3-hydroxyanthranilate 3,4-dioxygenase)
- HIRA (histone cell cycle regulator)
- HMGA2 (high mobility group AT-hook 2)
- HSPA9 (heat shock protein family A (Hsp70) member 9)
- IFT80 (intraflagellar transport 80)
- INTU (inturned planar cell polarity protein)
- JAG1 (jagged canonical Notch ligand 1)
- JMJD1C (jumonji domain containing 1C)
- KAT6B (lysine acetyltransferase 6B)
- KIF14 (kinesin family member 14)
- KYNU (kynureninase)
- LEMD3 (LEM domain containing 3)
- LIMK1 (LIM domain kinase 1)
- LRP4 (LDL receptor related protein 4)
- MBTPS2 (membrane bound transcription factor peptidase, site 2)
- MCM5 (minichromosome maintenance complex component 5)
- MLXIPL (MLX interacting protein like)
- MUC1 (mucin 1, cell surface associated)
- NAA10 (N-alpha-acetyltransferase 10, NatA catalytic subunit)
- NCAPG2 (non-SMC condensin II complex subunit G2)
- NFIA (nuclear factor I A)
- NOTCH2 (notch receptor 2)
- PAX2 (paired box 2)
- PBX1 (PBX homeobox 1)
- PDE6D (phosphodiesterase 6D)
- PIEZO2 (piezo type mechanosensitive ion channel component 2)
- PRMT7 (protein arginine methyltransferase 7)
- PTCH1 (patched 1)
- PUF60 (poly(U) binding splicing factor 60)
- RAD21 (RAD21 cohesin complex component)
- RARB (retinoic acid receptor beta)
- REN (renin)
- RFC2 (replication factor C subunit 2)
- RFWD3 (ring finger and WD repeat domain 3)
- RMND1 (required for meiotic nuclear division 1 homolog)
- RNU4ATAC (RNA, U4atac small nuclear)
- ROBO2 (roundabout guidance receptor 2)
- RREB1 (ras responsive element binding protein 1)
- SALL1 (spalt like transcription factor 1)
- SALL4 (spalt like transcription factor 4)
- SEC24C (SEC24 homolog C, COPII component)
- SEMA3E (semaphorin 3E)
- SKIC2 (SKI2 subunit of superkiller complex)
- SKIC3 (SKI3 subunit of superkiller complex)
- STRA6 (signaling receptor and transporter of retinol STRA6)
- TBL2 (transducin beta like 2)
- TBX1 (T-box transcription factor 1)
- TBX18 (T-box transcription factor 18)
- TBX3 (T-box transcription factor 3)
- TRRAP (transformation/transcription domain associated protein)
- TXNL4A (thioredoxin like 4A)
- UFD1 (ubiquitin recognition factor in ER associated degradation 1)
- WDR19 (WD repeat domain 19)
- WDR35 (WD repeat domain 35)
- XRCC4 (X-ray repair cross complementing 4)
